Abnormal Spinal Cord Morphology MP:0000955
Mus musculus, Enrichr library MGI Mammalian Phenotype Level 4 2024

Set type: genes associated with a phenotype
Resource: http://www.informatics.jax.org/

Genes (88):
- H1f10 (H1.10 linker histone)
- Atr (ataxia telangiectasia and Rad3 related)
- Egr2 (early growth response 2)
- Disp1 (dispatched RND transporter family member 1)
- Smad5 (SMAD family member 5)
- Lbx1 (ladybird homeobox 1)
- Kif3b (kinesin family member 3B)
- Htra2 (HtrA serine peptidase 2)
- Ar (androgen receptor)
- Ids (iduronate 2-sulfatase)
- Wars2 (tryptophanyl tRNA synthetase 2 (mitochondrial))
- Nova1 (NOVA alternative splicing regulator 1)
- Wdr11 (WD repeat domain 11)
- Unc5a (unc-5 netrin receptor A)
- Lhx1 (LIM homeobox protein 1)
- Mmachc (methylmalonic aciduria cblC type, with homocystinuria)
- Smo (smoothened, frizzled class receptor)
- Pex7 (peroxisomal biogenesis factor 7)
- Fzd3 (frizzled class receptor 3)
- Ift57 (intraflagellar transport 57)
- Lats2 (large tumor suppressor 2)
- Pcsk5 (proprotein convertase subtilisin/kexin type 5)
- Kif7 (kinesin family member 7)
- Kcnj10 (potassium inwardly-rectifying channel, subfamily J, member 10)
- Nog (noggin)
- Dock3 (dedicator of cyto-kinesis 3)
- Hoxb13 (homeobox B13)
- T (brachyury, T-box transcription factor T)
- Gria2 (glutamate receptor, ionotropic, AMPA2 (alpha 2))
- Psen1 (presenilin 1)
- Pax3 (paired box 3)
- Myh10 (myosin, heavy polypeptide 10, non-muscle)
- Cxcr2 (C-X-C motif chemokine receptor 2)
- Tor1a (torsin family 1, member A (torsin A))
- Usp14 (ubiquitin specific peptidase 14)
- Manba (mannosidase, beta A, lysosomal)
- Gdpd2 (glycerophosphodiester phosphodiesterase domain containing 2)
- Kif14 (kinesin family member 14)
- Fgfrl1 (fibroblast growth factor receptor-like 1)
- Igf1r (insulin-like growth factor I receptor)
- Hexb (hexosaminidase B)
- Ift172 (intraflagellar transport 172)
- Cfap57 (cilia and flagella associated protein 57)
- THUMPD3-AS1
- Canx (calnexin)
- Gdf11 (growth differentiation factor 11)
- Ecscr (endothelial cell surface expressed chemotaxis and apoptosis regulator)
- Marchf7 (membrane associated ring-CH-type finger 7)
- Rgp1 (RAB6A GEF compex partner 1)
- Olig2 (oligodendrocyte transcription factor 2)
- Acan (aggrecan)
- Chn1 (chimerin 1)
- Dync2h1 (dynein cytoplasmic 2 heavy chain 1)
- Mdga2 (MAM domain containing glycosylphosphatidylinositol anchor 2)
- Clcn2 (chloride channel, voltage-sensitive 2)
- Pde4b (phosphodiesterase 4B, cAMP specific)
- Pip5k1c (phosphatidylinositol-4-phosphate 5-kinase, type 1 gamma)
- Ift122 (intraflagellar transport 122)
- Rab23 (RAB23, member RAS oncogene family)
- Zc4h2 (zinc finger, C4H2 domain containing)
- Rfx4 (regulatory factor X, 4 (influences HLA class II expression))
- Dst (dystonin)
- Zfp106 (zinc finger protein 106)
- Gria1 (glutamate receptor, ionotropic, AMPA1 (alpha 1))
- Dnajb12 (DnaJ heat shock protein family (Hsp40) member B12)
- Crebbp (CREB binding protein)
- Epha4 (Eph receptor A4)
- Pla2g6 (phospholipase A2, group VI)
- Stk16 (serine/threonine kinase 16)
- Elfn1 (leucine rich repeat and fibronectin type III, extracellular 1)
- Cacna2d2 (calcium channel, voltage-dependent, alpha 2/delta subunit 2)
- Calcb (calcitonin-related polypeptide, beta)
- Gli2 (GLI-Kruppel family member GLI2)
- Kif3a (kinesin family member 3A)
- Abcd1 (ATP-binding cassette, sub-family D member 1)
- Pitpna (phosphatidylinositol transfer protein, alpha)
- Galc (galactosylceramidase)
- Mmp24 (matrix metallopeptidase 24)
- Fkbp8 (FK506 binding protein 8)
- Eef1a2 (eukaryotic translation elongation factor 1 alpha 2)
- Pikfyve (phosphoinositide kinase, FYVE type zinc finger containing)
- Glrb (glycine receptor, beta subunit)
- Enpp1 (ectonucleotide pyrophosphatase/phosphodiesterase 1)
- Wnt3a (WNT family member 3A)
- Foxc1 (forkhead box C1)
- Fuz (fuzzy planar cell polarity protein)
- Gipc3 (GIPC PDZ domain containing family, member 3)
- Psap (prosaposin)
